Relations of Homo sapiens CPSF4 in MSigDB transcription factor motif sets, through Pathway Commons

CPSF4 has its expression controlled by GTF3A; NRF1.